Compound: Clomethiazole
Species: Homo sapiens
Database: DSigDB
Evidence: PubChem bioassay activity

Targets (4):
- CYP1A2 (cytochrome P450 family 1 subfamily A member 2)
- CYP2C19 (cytochrome P450 family 2 subfamily C member 19): Potency 7.9433 uM
- CYP2D6 (cytochrome P450 family 2 subfamily D member 6 (gene/pseudogene)): Potency 12.5893 uM
- EHMT2 (euchromatic histone lysine methyltransferase 2): Potency 23.7781 uM
